Gene list: forebrain neuron differentiation
Species: Homo sapiens
Database: Harmonizome dataset GO Biological Process Annotations 2015
Description: The process in which a relatively unspecialized cell acquires specialized features of a neuron that will reside in the forebrain. (Gene Ontology, GO_0021879)
Link: http://amigo.geneontology.org/amigo/term/GO:0021879
Set type: biological process

Genes (15):
- ASCL1 (achaete-scute family bHLH transcription factor 1)
- BCL11B (BCL11 transcription factor B)
- DICER1 (dicer 1, ribonuclease III)
- ERBB4 (erb-b2 receptor tyrosine kinase 4)
- GSX2 (GS homeobox 2)
- LEF1 (lymphoid enhancer binding factor 1)
- LHX5 (LIM homeobox 5)
- NKX2-1 (NK2 homeobox 1)
- OTP (orthopedia homeobox)
- PHLDA1 (pleckstrin homology like domain family A member 1)
- POU3F4 (POU class 3 homeobox 4)
- SALL1 (spalt like transcription factor 1)
- SHANK3 (SH3 and multiple ankyrin repeat domains 3)
- SOX2 (SRY-box transcription factor 2)
- UNCX (UNC homeobox)
